Gene list: Hypoparathyroidism
Species: Homo sapiens
Database: Harmonizome dataset HuGE Navigator Gene-Phenotype Associations
Description: A parathyroid gland disease characterized by decreased function of parathyroid glands with underproduction of parathyroid hormone (PTH), leading to abnormally low ionized calcium levels in the blood. (Human Disease Ontology, DOID_11199)
Set type: phenotype
Association: gene-phenotype associations by automated GWAS curation
Measurement: genetic association by text-mining

Genes (12):
AIRE AP2S1 CASR CLDN16 CTLA4 GATA3 GCM2 HLA-A HLA-B PTH PTPN22 TRPM6
